Organism: Homo sapiens
Source: miEAA, GO Annotations indirect mature

microRNAs (4):
hsa-miR-7-5p, hsa-miR-34b-3p, hsa-miR-153-3p, hsa-miR-34c-5p

microRNA set: positive regulation of SNARE complex assembly (GO:0035543)
